Ocular cystinosis ORPHA:411641
Homo sapiens, Enrichr library Orphanet Augmented 2021

Set type: genes associated with a disease
Resource: http://www.orphadata.org/

Genes (101):
- ABCD1 (ATP binding cassette subfamily D member 1)
- ACP2 (acid phosphatase 2, lysosomal)
- ADRM1 (ADRM1 26S proteasome ubiquitin receptor)
- AGTRAP (angiotensin II receptor associated protein)
- AMDHD2 (amidohydrolase domain containing 2)
- ARAF (A-Raf proto-oncogene, serine/threonine kinase)
- ARSA (arylsulfatase A)
- ATP6AP1 (ATPase H+ transporting accessory protein 1)
- ATP6V0D1 (ATPase H+ transporting V0 subunit d1)
- BCKDK (branched chain keto acid dehydrogenase kinase)
- CHMP6 (charged multivesicular body protein 6)
- CHTF8 (chromosome transmission fidelity factor 8)
- CLCN7 (Cl-/H+ antiporter 7)
- CTNS (cystinosin, lysosomal cystine transporter)
- CTSA (cathepsin A)
- CTSD (cathepsin D)
- DPP9 (dipeptidyl peptidase 9)
- EDEM2 (ER degradation enhancing alpha-mannosidase like protein 2)
- ELOVL1 (ELOVL fatty acid elongase 1)
- FAM174C (family with sequence similarity 174 member C)
- FBXL9P (F-box and leucine rich repeat protein 9, pseudogene)
- FBXW5 (F-box and WD repeat domain containing 5)
- FLII (FLII actin remodeling protein)
- FPGS (folylpolyglutamate synthase)
- FRMD8 (FERM domain containing 8)
- FTL (ferritin light chain)
- FURIN (furin, paired basic amino acid cleaving enzyme)
- GALNS (galactosamine (N-acetyl)-6-sulfatase)
- GBA1 (glucosylceramidase beta 1)
- GET3 (guided entry of tail-anchored proteins factor 3, ATPase)
- GLMP (glycosylated lysosomal membrane protein)
- GPR108 (G protein-coupled receptor 108)
- GPR137 (G protein-coupled receptor 137)
- GRN (granulin precursor)
- HS1BP3 (HCLS1 binding protein 3)
- IKBKG (inhibitor of nuclear factor kappa B kinase regulatory subunit gamma)
- ILK (integrin linked kinase)
- LAMTOR1 (late endosomal/lysosomal adaptor, MAPK and MTOR activator 1)
- LYPLA2 (lysophospholipase 2)
- MAN2B1 (mannosidase alpha class 2B member 1)
- MAP2K3 (mitogen-activated protein kinase kinase 3)
- MCOLN1 (mucolipin TRP cation channel 1)
- MEPCE (methylphosphate capping enzyme)
- MFSD12 (major facilitator superfamily domain containing 12)
- MGAT1 (alpha-1,3-mannosyl-glycoprotein 2-beta-N-acetylglucosaminyltransferase)
- MPDU1 (mannose-P-dolichol utilization defect 1)
- NAGA (alpha-N-acetylgalactosaminidase)
- NAGLU (N-acetyl-alpha-glucosaminidase)
- NAPA (NSF attachment protein alpha)
- NDOR1 (NADPH dependent diflavin oxidoreductase 1)
- NECAP2 (NECAP endocytosis associated 2)
- NUCB1 (nucleobindin 1)
- ORAI1 (ORAI calcium release-activated calcium modulator 1)
- ORAI3 (ORAI calcium release-activated calcium modulator 3)
- PEPD (peptidase D)
- PFN1 (profilin 1)
- PGAP6 (post-GPI attachment to proteins 6)
- PGLS (6-phosphogluconolactonase)
- PLA2G15 (phospholipase A2 group XV)
- PNPLA6 (patatin like domain 6, lysophospholipase)
- PPP4C (protein phosphatase 4 catalytic subunit)
- RIC8A (RIC8 guanine nucleotide exchange factor A)
- RNASEK (ribonuclease K)
- RNH1 (ribonuclease/angiogenin inhibitor 1)
- SCAMP2 (secretory carrier membrane protein 2)
- SCAMP3 (secretory carrier membrane protein 3)
- SHKBP1 (SH3KBP1 binding protein 1)
- SLC10A3 (solute carrier family 10 member 3)
- SLC16A13 (solute carrier family 16 member 13)
- SLC29A3 (solute carrier family 29 member 3)
- SLC38A12 (solute carrier family 38 member 12)
- SLC38A7 (solute carrier family 38 member 7)
- SLC4A2 (solute carrier family 4 member 2)
- SLC61A1 (solute carrier family 61 member 1)
- SLC66A1 (solute carrier family 66 member 1)
- SNX17 (sorting nexin 17)
- SNX8 (sorting nexin 8)
- SPNS1 (SPNS lysolipid transporter 1, lysophospholipid)
- SPSB2 (splA/ryanodine receptor domain and SOCS box containing 2)
- SQSTM1 (sequestosome 1)
- STARD3 (StAR related lipid transfer domain containing 3)
- STX4 (syntaxin 4)
- TALDO1 (transaldolase 1)
- TAX1BP3 (Tax1 binding protein 3)
- TBC1D13 (TBC1 domain family member 13)
- TEN1 (TEN1 subunit of CST complex)
- TMED1 (transmembrane p24 trafficking protein 1)
- TMEM115 (transmembrane protein 115)
- TMEM150A (transmembrane protein 150A)
- TMEM222 (transmembrane protein 222)
- TPRA1 (transmembrane protein adipocyte associated 1)
- TRAPPC1 (trafficking protein particle complex subunit 1)
- TWF2 (twinfilin actin binding protein 2)
- UBTD1 (ubiquitin domain containing 1)
- VAC14 (VAC14 component of PIKFYVE complex)
- VPS18 (VPS18 core subunit of CORVET and HOPS complexes)
- WDR1 (WD repeat domain 1)
- WDR81 (WD repeat domain 81)
- YIPF3 (Yip1 domain family member 3)
- ZDHHC12 (zDHHC palmitoyltransferase 12)
- ZNF672 (zinc finger protein 672)
